Organism: Homo sapiens
Source: Enrichr library Rummagene transcription factors
Set type: gene sets mined from supplementary tables of open-access papers
Resource: https://rummagene.com/

Genes (1013):
ABHD12 SHISA5 DNM2 KHDRBS3 MAPRE2 SLC1A3 WNK1 WFS1 NIPA1 SLC25A39 STK24 UBA1 BRAP SNN PSMA7 UBR2 DDX1 NPEPPS STRADB NUMA1 DLG2 EEF1G EGLN1 DOCK3 PFN2
DOCK4 SEC22C TNPO1 PDCD6 CRKL MAP2K4 MKLN1 DAZAP2 ABHD14A LRRC4C PPP3CB NRCAM TSPAN13 IGF1R RER1 ERBB4 DYNC1H1 TRAPPC10 PLTP ANAPC5 POGK ARHGEF12 LMTK2 MBIP MTPN
LMO3 CPSF4 LARP4 ITPK1 MPP2 EPHA4 TSR2 HPCAL4 POLE4 CTNNBL1 MAVS COPG1 UBE4A AP1B1 OAZ1 UBE3A PPIF COX7B TMED5 DSEL CSDE1 ARHGAP32 PRPF6 ZKSCAN1 UBE2A
PPP6R3 COMT APC COPB2 POLR2C COX4I1 ZNF639 GLRX5 DFFA NAV3 ZFTRAF1 EIF5 RPL8 TPT1 EIF4EBP2 KLHL21 NDRG1 FBXO44 PURG PSMB5 BLTP2 SMAD4 EXOC6B SLC38A1 CLCN6
FEM1B GPD2 SOCS7 FXR2 MAPK1 ZFAND5 CAMK2G ABI2 PANK2 ERGIC3 PEA15 PITHD1 SSU72 BPTF CNDP2 TAX1BP1 SSR3 NUDT3 PSMA3 CCDC80 ANGEL2 RICTOR UBQLN2 PNMA1 TPM3
MTR MTRFR SLC41A3 SF3B3 NDUFA13 ADRA1A CHMP1B NUS1 TMED10 PRMT1 SIK2 ALAS1 RNF11 PLEKHM3 PNISR TERF2IP NBAS ATG2B CLIP4 STRAP CEP104 MRPS35 RAB6A MBNL1 SIRPA
CERS6 SOBP POLDIP2 UBE2D3 RPL15 H2AZ2 DTWD1 COMMD5 ERAL1 MED13L RTN3 NDUFS2 PPFIA1 IMMT CAB39 ZFYVE9 PLD3 APPL1 GLUL SPTLC1 COXFA4 GIT1 TESK1 KBTBD2 KIDINS220
APOE TUG1 EPS15L1 NPTXR CSPG5 THAP11 HNRNPA3 YWHAH MAGED1 DYNLL1 CTSD CLSTN1 TMEM205 ZMYM3 TUFM CRMP1 SYVN1 HNRNPCL4 SH3GLB1 CDS2 DNM1L NME1 DENND1A VAC14 SMAD2
MCFD2 PTDSS1 SPIN1 ACSL6 KLC1 SLC30A9 KPNA6 VCP AGAP1 CHST11 SHC3 PINK1 ZNF398 EIF4H CLTC UCHL1 BTF3 ATP6AP1 MAPK10 EIF4G3 SAR1B PJA1 ATP6V0D1 GNB5 HNRNPCL2
PPIB LRP1 NGRN KIF5C ARHGAP5 EIF4G2 CA8 FAM204A OSBPL2 KIF21B RBL2 RLF AMFR HIVEP1 KIAA1671 POGZ ZBTB37 COX6C RABGAP1L HSPA12A TPRG1L KIAA0319 KIF5A RPL7L1 LRP1B
RC3H2 NDUFC2 PNMA2 NKTR CAMSAP2 AK1 TMX1 CNOT7 TMOD2 CCT3 TMSB4X PLEKHM2 BSCL2 WWOX DYNC1LI2 TSPYL6 SDC4 PEBP1 HYCC2 ELMO2 PCNP TOP2B IP6K2 HEPACAM SYNRG
AGFG2 UBTF CADM1 IRS2 TXNDC15 SUDS3 LRRC59 RAB39B DIDO1 MED23 GOLGB1 DIP2B VTI1B SMS MRFAP1 PCGF5 SLC23A2 MYL12B NDRG4 ENO1 SLC35F1 NUP85 ATG9A VCPIP1 ATP10D
CDC42BPB RBM4 MT1X CTSB TPGS2 SUGP2 PIK3R1 PEAK1 RPS16 KIFAP3 GSPT1 TMEM185B EXOSC6 ACTR1A ZNF638 PKIA GNAI2 BABAM1 FAM91A1 ENO2 PDXK ARHGEF6 ZNF839 FNIP1 SETX
SH3BGRL2 BIRC6 PARP6 RAB23 ASPH TRIM69 CHMP4BP1 GPR75-ASB3 TCEAL1 VPS13C PSMB4 DERL1 LHX2 CDIPT ARL6IP4 HDGF SPTBN1 ZFR HEATR5B OGDH KLHDC3 HPCAL1 GBF1 WRNIP1 ITPKB
RAB3GAP1 MGST3 GPS2 SEC24C RBM26 TGOLN2 HECA AUP1 ALDH2 KCNQ3 NBEA UQCRQ CCNY TIMP2 SNX27 AP3D1 ACTB SRP14 PHF2 CCDC6 HNRNPU KIAA1191 DCXR ABAT HSDL1
ARID1A ASB1 ARF4 ZNF451 RPS19 FNDC3A DLAT CMPK1 PRELID1 NLGN4X WASF3 SLC1A2 DHX9 STUB1 TLK1 SPRED1 RPL28 XPR1 TSPAN14 ZFP91 HEATR6 MECP2 ZNF25 TMED4 DYM
FAU CDK13 SLC25A36 KLHL11 TSPYL4 HIPK2 DLGAP4 SORL1 ADAR TRIM41 VPS13D CSNK1A1 SP1 UHMK1 MAPRE1 SRXN1 CBFA2T2 DDX3X DDX5 PRKACA RAPGEF2 SUB1 DNAJA1 TBC1D24 USE1
GAPVD1 CNTN1 HIF3A NUP133 PEG3 BCL7B SKP1 VAMP2 PI4K2A ABR PAPOLA ITFG1 BSG BSDC1 RNF146 IGF2R EHD3 SRPK2 PGM1 DDX42 WIPI2 KIF21A PLXNB2 ITM2C SPARCL1
USP15 NCKAP1 CRY2 FLOT1 SYNGR1 EXOC3 RNF7 USP9X CNOT6 PEG10 FAM169A ARL6IP1 PDXDC1 YPEL5 PRP4K TPT1P8 CADPS TGFBRAP1 TKT GPKOW BRWD1 CNOT1 MYO10 ACADVL MAP2K1
LYSMD2 SMARCD3 FBXW4 ALCAM PPP4C PPM1L GTF3C4 TBC1D20 FAM149A RAP2A ADAM10 MT2A TRAP1 NCOR1 MRAS ZYG11B PAFAH1B1 MYCBP2 SNRNP200 EZR DHX30 HMGXB3 CTNND2 OGT TNKS
YLPM1 ARF1 PRPF8 SENP5 LANCL1 CHN1 ZBTB38 AKAP9 HINFP ZXDC MOB3A AMBRA1 ZBTB41 RLIM HSPA8 LONRF2 CRAT KIAA0930 HEXIM1 AZI2 SP3 PCBP1 CDH10 FAM199X USP22
G3BP2 RAB22A UNC119 UBE2Z ARL8A FTH1 CNNM2 ANKRD11 UBE2Q1 PRKCA AFTPH MAP2 NDUFAF4 SEMA4B SNX18 CDKN2D YWHAB EAF1 CUTA ARHGAP21 ATXN1 PDZD8 LANCL2 LGALS8 ASB3
MAPK9 AQP4 SLC9A6 ARL3 PPARA CPE SORT1 PSD3 CDK5 TNR DGCR2 UBE2L3 NFIX RALBP1 NAT14 RNF130 MRPL42 NDUFC2-KCTD14 TTC3 NTRK2 MEGF9 ABL2 PAPSS1 RAB7A VEZF1
VDAC1 DSTYK GNPTAB PDXDC2P TMEM8B MTCH1 RBM6 RPS11 TRIP12 ABCA3 CHMP4B EXOC7 DR1 GPX4 RFK CALM1 NAPG EEF2 UQCRC2 SLC8A1 DNAJC15 TNPO2 ARID1B ACVR2B YWHAG
CLU CPEB2 HDLBP PRNP MPV17L GUK1 SCFD1 CTIF STX7 KBTBD7 ABCB6 NCOA4 NDUFA9 FBXO45 CAPNS1 RPL4 PRDX2 SUPT6H HECTD1 CLIP1 HNRNPC SDHA BNIP3L CDK9 PFKM
TLN1 POLR2B DUSP3 EPDR1 SGCB USP12 TPTEP2-CSNK1E AIDA HSP90AB3P PEX5 ARHGAP35 ARFIP1 SPECC1L RBFOX2 UBAP2L ITGB8 CNBP UBE2B CD63 ELOF1 USP46 DDX47 WDR82 SLC25A18 DTX3L
TADA2B CKB GSTM3 GSK3B AMIGO1 ISCA1 CIB1 TRIM2 VPS29 EIF1 ETNK1 MLF2 PPTC7 MORN4 WSB2 ARRB1 TM9SF2 CIAO1 MYH9 TMX2 COPE STXBP5 MPDU1 AP3S1 NPLOC4
LRP4 SNX3 RNF103 ZC3HAV1 GNB1 SLC35B4 LASP1 FBXW7 ATP2A2 TRRAP HUWE1 FYTTD1 TXN2 PSMD4 TMEM47 UQCRC1 ZSWIM6 RPS2 FBL HNRNPA0 CD2BP2 GOT2 ORC4 LGALS3BP TUBA4A
PRDX4 ZCCHC14 TEX2 AKAP11 DPYSL2 OGFRL1 BCR CSNK1E ACBD5 EIF4G1 VPS4A FAM171B CALM2 SNX17 NRBP1 AKR1B1 BLCAP PPP2R5E SYNJ1 MAST2 EIF3M IRAK1 ATP6V1H CLTA USP11
TMEM170B SDHC DIABLO FAM168B NDFIP2 PDE6D SFT2D2 SPRYD3 CCDC85C PJA2 CNRIP1 RAD21 MAN2A2 GET3 HCFC1 PPP2R1A MTMR3 ARSB HIPK1 DENND11 MAP4 XPO6 CAPRIN1 BASP1 CLCN3
SUMO2 GOLM2 GTF3A PDE12 RNF187 SLC37A3 STK39 PSMD8 CMTM4 KLHDC2 RAF1 ATP9A MEPCE SMG1 GPI FAM168A WDR7 PPP2CB PSMC5 EIF4A2 ARPC1A OTUB1 CSTF2T SYT17 EFR3B
RPRD1A SPPL3 NUP98 UBE2L6 ATP6V0A1 MEF2D RAB5C TNS3 CYB5R4 ATP6V1A PSMC4 LYRM2 SPAST CRK SACS UBQLN1 MAPK3 CCT2 ZMAT3 TMEM167A B4GALT5 ACTR2 IDH3B GLG1 SPTAN1
SLC11A2 LSM4 MRPS22 BCL2L2 FAM162A AAMP FTL HERC4 RAB31 ARRB2 TNKS2 SLC39A9 BTBD1 HERC1 TXNDC11 FUT9 NCDN RNF38 ZNF880 PREPL DST AXL BMPR2 ILF3 CSTF3
PIP4K2B NRP1 KEAP1 MAP3K7 VAPA MMD ZNF383 LNPEP MIA3 MPRIP TMSB10 SNTA1 PUF60 STAU1 SYNE1 TSPAN7 KPNA4 NFE2L1 NDFIP1 PRDX3 UBR3 PTPN11 RPS27L MDH2 XPOT
BPNT2 NR2C2 HSPA9 PIAS3 HSP90AB1 OSBP HSBP1 HINT3 BOD1L2 RNF220 CACNB2 GRINA PGAP1 SMG5 ITPRIPL2 BRD3 ZNF275 ATRN NXF1 ZNRF3 ERCC1 IQSEC1 RAN RILPL2 PI4KB
SCAP B4GALT2 PSMB2 SBNO1 WASL ANKLE2 DHX15 PPM1G TMEM11 TM2D1 PFDN5 EPB41L1 DACT3 CERS1 VPS26B UBE2R2 SLC25A4 ABHD10 MARS2 GABRA2 PPP2R5C HLF POLR2A ATP6V0E2 MRPS30
TAPT1 ZNF652 ZNF8 PRKCSH PURB ABHD2 MEMO1 TCF4 FAM20B ZFAND3 NLGN4Y NRP2 RAD23A COX7A2L SAT2 MYL12A PURA ADCY2 MRFAP1L1 CHD4 CYB5R1 ZNF148 RNF41 FAM135A UBA52
NFIB PPM1K APBB1 TMEM43 TXNRD1 BEX4 PCDH9 RAE1 DYRK1A GSK3A YIPF4 GHITM ATP1A2 SLC5A3 CALM3 BICD2 APLP2 PFKP GPS1 RAB14 PRKACB RAB2A ITGB3BP LRRC58 COQ4
CPEB3 PDE4DIP RPL14 WDR36 NCAM1 RPL24 PTEN STARD7 HNRNPCL1 TSPYL1 COPS6 KIF1A UBE2L5 TSPAN3 SHOC2 IGIP CREG1 YARS1 RPS6KA2 CREBL2 RAB6C EXTL3 B2M EIF3K RAB6D
ARHGAP1 DKK3 AGFG1 SCRN1 KIF3B CASD1 PTPRJ WDFY3 TRAPPC8 CGGBP1 PTP4A2 BOD1 TRIM28 MAPKAP1 LONP2 LRIG1 PSMD3 EIF3A LRPPRC PGD ZMIZ1 PSMB7 MTMR9 SOD1 TMEM192
BAG4 SERINC1 SRRD FMN2 FARP1 NALCN VPS53 CUL4B BUB3 ALDOA GNPTG CNNM3 RPN2

Set: PMC7149918-12974 2020 1781 MOESM1 ESM.xlsx-Table S7 CEBPB Astrocyte marker-Symbol CEBPB
Study: PMC7149918
